Organism: Mus musculus
Source: PathWhiz, Enrichment Map gene sets
Note: members projected from human orthologs

Genes (13):
Asl, Arg1, Glud1, Cps1, Ass1, Slc25a12, Slc25a15, Slc1a5, Gpt, Gls2, Got2, Slc1a4, Otc

Pathway: Argininosuccinic Aciduria
Identifier: PW000184
